Organism: Caenorhabditis elegans
Source: WormEnrichr library RNAi Phenotypes WormBase 2018
Set type: genes associated with a phenotype

Genes (138):
alx-1, asp-5, klf-3, asfl-1, mdt-22, sqt-3, pax-2, unc-24, aex-2, ifa-3, rol-6, egl-8, egl-15, mup-2, ufd-2, pat-2, unc-87, egl-13, aex-3, T14B4.19, maph-1.1, F54B11.5, hecd-1, mup-4, ubq-1,
egl-6, unc-98, unc-23, egl-36, unc-73, unc-46, unc-26, sqt-1, uig-1, rab-5, eat-18, kcnl-1, unc-103, eat-6, pek-1, chc-1, oxi-1, rpn-12, atn-1, unc-78, Y54E10BL.1, hrdl-1, unc-5, rpn-10, unc-61,
ire-1, unc-22, itr-1, egl-43, dpy-2, aex-1, unc-112, deb-1, exp-2, unc-77, rpn-9, unc-9, sel-1, egl-4, rpt-2, unc-60, unc-82, tln-1, unc-120, unc-51, unc-59, unc-40, asp-12, xbp-1, eat-20,
pat-3, pat-6, egl-38, pcyt-1, unc-42, dnj-27, unc-122, pbo-4, vps-28, vps-37, sdc-1, asp-4, pat-4, unc-52, aex-5, asp-6, mua-6, unc-116, unc-6, unc-32, tsg-101, unc-85, egl-3, rol-3, eat-16,
unc-47, ddb-1, ZK637.14, mpk-1, egl-30, eat-3, egl-5, ubq-2, F32F2.4, zyx-1, pbo-6, egl-2, clpp-1, ina-1, unc-119, egl-1, cdc-42, egl-47, egl-26, lev-10, unc-97, unc-94, dyn-1, emb-27, mek-2,
gpb-2, egl-46, dpy-10, unc-96, vab-10, unc-7, unc-105, egl-27, ZC262.7, mvb-12, unc-62, unc-36, unc-64

Gene list: protein degradation variant WBPhenotype:0001645
